GO term: transcription export complex 2
Species: Xenopus laevis
Database: Gene Ontology annotations
Description: A protein complex that couples SAGA-dependent gene expression to mRNA export at the inner side of the nuclear pore complex (NPC). The TREX-2 complex is tethered to the inner side of the NPC via the nucleoporins Nup1 and Nup60; in S. cerevisiae it contains Sac3p, Thp1p, Sem1, Sus1p and Cdc31p.
Identifier: GO:0070390
Synonyms: Sac3-Thp1-Sus1-Sem1-Cdc31 complex; TREX-2 complex
Parent terms: is a nuclear protein-containing complex
Aspect: cellular component
Evidence codes: IEA electronic annotation

Genes annotated directly (2):
- eny2.L (enhancer of yellow 2 homolog L homeolog): part of, IEA
- eny2.S (enhancer of yellow 2 homolog S homeolog): part of, IEA
